H3K4me1 spleen mm9
Mus musculus, Enrichr library ENCODE Histone Modifications 2015

Set type: genes marked by a histone modification in a cell type, from ChIP-seq
Resource: http://genome.ucsc.edu/ENCODE/downloads.html

Genes (2000):
1110046J04Rik, 1110059G10Rik, 1500009L16Rik, 1500012K07Rik, 1600014C23Rik, 1600023N17Rik, 1700003E16Rik, 1700016H13Rik, 1700025G04Rik, 1700030J22Rik, 1700045I19RIK, 1700051A21Rik, 1700067G17Rik, 1700123M08Rik, 1810019D21Rik, 1810024B03Rik, 1810030O07Rik, 1810044D09Rik, 1810055G02Rik, 2010106C02Rik, 2310022A10Rik, 2310069G16Rik, 2810429I04Rik, 2810442N19Rik, 2900005J15Rik,
2900092C05Rik, 3110021A11Rik, 3110045C21Rik, 3110070M22Rik, 4732471J01Rik, 4833412C05Rik, 4921536K21Rik, 4930404I05Rik, 4930412C18Rik, 4930444P10Rik, 4930488L21Rik, 4930503L19Rik, 4930520O04Rik, 4930564D02Rik, 4930568G15Rik, 4930579K19Rik, 4930592I03Rik, 4931419H13Rik, 4933404O12Rik, 4933407I05Rik, 4933430H16Rik, 5031425F14Rik, 5330413P13Rik, 5830416I19Rik, 6230400D17Rik,
6530411M01Rik, 9130401M01Rik, 9330175M20Rik, 9430015G10Rik, 9430021M05Rik, A330069E16Rik, A630019I02Rik, A730020E08Rik, A730085K08Rik, A930003A15Rik, A930011G23Rik, AA474331, Aaas, Aadat, Abat, Abca8b, Abcb6, Abcc10, Abcc8, Abhd16b, Abhd8, Abt1, Acads, Ace, Acer2,
Ackr3, Aco1, Acot1, Acsl1, Acss2, Actc1, Actn1, Actn2, Actrt3, Acy1, Adam10, Adam9, Adamtsl3, Adamtsl5, Adap1, Adcy8, Adgra1, Adgrf1, Adgrl4, Adhfe1, Adprm, Adra1b, Adra2b, Aebp1, Aff1,
Afg2b, Agap1, Agl, Ago3, Agpat1, Agpat2, Ahcy, AI118078, AI317395, AI413582, AI429214, AI464131, AI836003, AI847159, Aicda, Aimp1, Aimp2, Akain1, Akip1, Aldh1a2, Alg11, Alg6, Alk, Alkbh3, Alkbh7,
Alox5, Alpk1, Alyref, Amacr, Amdhd2, Amer3, Amotl2, Anapc11, Anapc13, Angpt4, Ank1, Ank2, Ankle1, Ankmy1, Ankra2, Ankrd26, Ankrd44, Ankrd45, Ankrd55, Ankrd6, Ankrd60, Anks3, Anks6, Antkmt, Ap5s1,
Apba1, Apbb3, Apcdd1, Apeh, Aph1c, Apmap, Apoc2, Apol7d, Aqp5, Areg, Arf2, Arfgap1, Arfgef3, Arhgap20, Arhgap29, Arhgap42, Arhgap8, Arhgap9, Arhgef10, Arhgef16, Arhgef28, Arhgef37, Arl16, Arl3, Armc1,
Armc10, Armc9, Arnt2, Arpin, Asb13, Asb3, Ascl1, Asic1, Bnc1, Asic2, Asns, Atad3a, Atad3aos, Atg14, Atg4c, Atp1b2, Atp5f1e, Atp5if1, Atp5mg, Atp5pb, Atp6v0d2, Atp8b1, Atp8b5, Atrnl1, Auts2, Aven,
Avpi1, AW554918, B230217O12Rik, B3galnt1, B3galnt2, B4galnt3, B4galt1, B4galt2, B4galt6, Babam2, Baiap2l1, Baiap3, Bambi-ps1, Barx1, Barx2, Batf2, Bbs1, Bbs4, Bbs5, Bbs7, BC003965, BC005624, BC026585, BC029722, BC031181,
BC051142, BC051537, BC055111, BC061194, Bcar1, Bcat1, Bcat2, Bccip, Bcl6b, Bicc1, Bik, Blvra, Bmp1, Bmp8b, Bmper, Bmpr1a, Bms1, Bnc2, Borcs8, Btbd16, Btbd6, C030006K11Rik, C030007H22Rik, C1ql3, C1ql4,
C1qtnf12, C1qtnf4, C5ar1, Ca10, Ca5b, Ca8, Cabp7, Hpca, Cacna1e, Cacna1g, Cacna2d2, Cacnb2, Cad, Cadps2, Calcoco1, Calhm5, Camk1g, Camk2n2, Capg, Cartpt, Casc3, Casd1, Caskin1, Casp3, Cblc,
Cbln1, Cby1, Cc2d1a, Cc2d1b, Ccbe1, Ccdc13, Ccdc138, Ccdc15, Ccdc159, Ccdc182, Ccdc198, Ccdc32, Ccdc34, Ccdc39, Ccdc43, Ccdc51, Ccdc57, Ccdc62, Ccdc85c, Ccdc97, Ccer2, Ccl4, Ccl5, Ccna1, Ccnb1,
Ccne2, Ccr8, Cd302, Cd34, Cda, Cdadc1, Cdc14b, Cdc37l1, Cdc42bpg, Cdca7, Cdcp1, Cdh15, Cdh17, Cdip1, Cdk10, Cdk18, Cdk4, Cdkl1, Cdkn2a, Cdkn2aip, Celf5, Celf6, Celsr1, Celsr2, Cemip,
Cend1, Cenph, Cenpi, Cenpn, Cfap119, Cfap157, Cfap206, Cfap20dc, Cfap263, Cfap299, Cfap43, Cfap53, Cfap68, Cfap69, Cfap74, Cfap97d2, Cgref1, Ch25h, Chac1, Chac2, Chchd1, Chchd4, Chdh, Cherp, Chmp4c,
Chn1, Chrna4, Chrnb4, Chst10, Chst3, Chst5, Chsy1, Chuk, Ciapin1, Cirsr, Cisd1, Ckap2, Ckap4, Ckmt1, Cldn11, Clec2m, Clec4a3, Clgn, Clmb, Cln6, Clns1a, Clock, Clstn2, Clstn3, Cltb,
Clu, Clybl, Cmtm3, Cnih2, Cnksr1, Cnot12, Coasy, Cobl, Cog7, Col12a1, Col23a1, Col4a5, Col5a3, Col8a2, Copb2, Coq2, Coxfa4, Coxfa4l3, Cpe, Cplx1, Cpz, Creb3l1, Creld1, Creld2, Crhbp,
Crip2, Crip3, Crispld2, Cryl1, Csf3r, Csgalnact1, Csnk1g1, Cstf1, Ctdspl, Cth, Ctnna2, Ctnnd2, Ctsh, Cttnbp2, Cuedc1, Cul4a, Cx3cl1, Cyb561, Cyb5b, Cybrd1, Cyp11a1, Cyp26a1, Cyp2j6, Cyp4f17, Cyp4f39,
Cyp7b1, D030028A08Rik, D130043K22Rik, D2hgdh, D330050G23Rik, D430041D05Rik, D630003M21Rik, D630041G03Rik, D630045J12Rik, D930007P13Rik, D930020B18Rik, Dact1, Dact2, Dagla, Dcbld1, Dcbld2, Ddit3, Ddx1, Ddx20, Ddx4, Degs2, Dennd2a, Dennd5b, Depdc7, Des,
Desi1, Deup1, Dgat1, Dgcr6, Dhps, Dhrs3, Dhtkd1, Dhx35, Diablo, Dipk1b, Dipk2a, Diras1, Disc1, Disp2, Disp3, Dixdc1, Dkk1, Dlat, Dlgap3, Dlgap4, Dll1, Dll3, Dlx6, Dmac2, Dmc1,
Dmxl2, Dnaaf11, Dnaaf8, Dnah7a, Dnajb11, Dnajb3, Dnajb9, Dnajc18, Dnajc2, Dnajc27, Dnlz, Dnm3, Dock9, Dolk, Dpep2, Dph3, Dpp10, Dpp7, Dpysl3, Dpysl5, Draxin, Drc1, Drc11, Drc2, Drd4,
Dst, Dtd2, Dtx3, Dusp14, Dusp15, Dusp18, Dusp8, Dydc1, Dync2h1, Dync2i2, Dyrk4, E130008D07Rik, Ebf4, Ecel1, Echdc2, Ecsit, Ect2l, Eda, Edil3, Edn2, Eef1akmt2, Eef1g, Efhc1, Efna4, Lbp, Ehhadh,
Ei24, Eid3, Eif1ad, Eif2b3, Eif2b5, Eif3l, Eif4e, Eif5, Elf4, Ell, Elmod1, Elovl2, Emilin2, Eml5, Emx1, Eng, Enpp1, Enpp4, Enpp5, Entpd3, Entr1, Eomes, Epas1, Epha1, Epha10,
Ephb3, Ephb6, Ephx4, Epm2a, Epop, Erc1, Erfe, Ergic3, Erlec1, Erlin2, Ermp1, Errfi1, Esf1, Esm1, Espl1, Esx1, Etfb, Etfdh, Etv4, Evpl, Exoc7, Exosc1, Exosc8, F2rl3, Fa2h,
Fahd1, Fam110b, Fam114a1, Fam124a, Fam135a, Fam171b, Fam174a, Fam184a, Fam184b, Fam20c, Fam234a, Fam76a, Fam81a, Fancf, Fank1, Farp2, Fas, Faxc, Fbln2, Fbln5, Fbxl16, Fbxl7, Fbxo39, Fbxo4, Fbxo41,
Fbxo47, Fchsd1, Fcna, Fcrl2, Fdps, Fdxacb1, Fen1, Fermt2, Ferry3, Ffar4, Fgd1, Fgf11, Fgf15, Fgf2, Fgf22, Fgfr4, Fhdc1, Fhip2a, Fhl2, Fhod3, Filip1, Fkbp9, Flot2, Flt1, Flt3,
Flvcr2, Flywch2, Fnbp1l, Fndc3c1, Fndc4, Fndc5, Focad, Foxe1, Foxi1, Foxi3, Foxo6, Fra10ac1, Frmd5, Frmpd1, Frrs1, Fsd1, Fstl1, Fstl3, Fstl4, Ftsj3, Fundc2, Fuom, Fut2b, Fv1, Fxn,
Fxyd6, Fxyd7, Fzd10, Fzd6, G6pc3, Gabrd, Gal, Galnt3, Galnt9, Gan, Gapdh, Garem1, Garem2, Gata3un, Gata4, Gatc, Gatd1, Gatd3a, Gatm, Gbp7, Gbx1, Gcgr, Gcn1, Rgs16, Gdf7,
Gdpd1, Get3, Gfi1b, Gfod2, Gfpt1, Gfra3, Ggcx, Ggh, Ggt7, Gkap1, Gli2, Glod4, Glp1r, Glrb, Glrp1, Gls2, Glt8d1, Gm10046, Cycs, Gm10390, Gm10532, Gm10549, Gm10658, Gm10790, Gm10791,
Gm11627, Gm11837, Gm12159, Gm12830, Gm13003, Gm13293, Gm14379, Gm15471, Gm16702, Gm19689, Gm19710, Gm19897, Gm20554, Gm20556, Gm266, Gm5111, Gm5122, Gm5441, Gm6213, Gm6225, Gm9895, Gm9958, Gmppb, Gnaz, Gnb3,
Gnb4, Gng3, Gng7, Gng8, Gnmt, Gnpda2, Gnptg, Golga2, Golim4, Golm2, Gpalpp1, Gpatch3, Gpatch4, Gpc3, Gpd1, Gpr153, Gpr160, Gpr162, Gpr4, Gpr75, Gpr83, Gprasp3, Gprc6a, Gpx7, Gramd1b,
Grb10, Grem2, Grid1, Grik2, Grik4, Grin2d, Grtp1, Gsdmd, Gsdme, Gsta4, Gstm1, Gtf3c3, Gtf3c5, Gtpbp10, Ngb, Gtse1, Gulo, Gzf1, H2-Q10, H2ac10, H2ac15, H2bc12, H2bc27, H2bc3, H3c7,
H4c9, Hacd4, Hapln2, Haus3, Hcn4, Hdac3, Hdhd3, Hebp1, Heca, Hectd2, Henmt1, Hes1, Hes2, Hexd, Hfm1, Hgs, Hgsnat, Hmgcll1, Hmox1, Homer2, Hormad1, Hoxa11, Hoxc12, Hoxc9, Hoxd1,
Hoxd13, Hoxd3, Hoxd3os1, Hoxd8, Hps1, Hps4, Hps5, Hrh1, Hrh4, Hrk, Hs3st3b1, Hs3st6, Hsd17b13, Hsd17b2, Hsf5, Hspa1l, Hspd1, Htr1b, Htr1f, Htr4, Hyal2, Hyi, Hyls1, Hypk, I730028E13Rik,
Ica1l, Idh3b, Ifi47, Ifit1, Ifit1bl2, Ifitm7, Ifnlr1, Ift43, Ift46, Iftap, Igf1r, Igf2bp1, Igf2bp2, Igfbpl1, Ighmbp2, Igsf10, Igsf8, Igsf9b, Il13ra1, Il18r1, Il18rap, Il2, Il20ra, Il23a, Ildr2,
Inpp5b, Insc, Insig1, Ints1, Ints15, Ipo4, Ipp, Iqub, Irs3, Ism1, Itga2, Itgam, Itm2b, Itpa, Jag2, Jam3, Jhy, Jkamp, Jph3, Kank1, Kazn, Kbtbd4, Kbtbd8, Kcna3, Kcnab2,
Kcnd3, Kcng3, Kcnh1, Kcnh6, Elk1, Kcnip2, Kcnj12, Kcnk12, Kcnk15, Kcnk6, Kcnq1, Kcnq5, Kcnt1, Kctd16, Kctd17, Kctd21, Kctd7, Khdrbs3, Khk, Kif19a, Kif1b, Kif1c, Kif24, Kif26b, Kif3a,
Kif6, Kifc3, Kirrel1, Klc3, Klf11, Klf5, Klhl22, Klhl26, Klhl30, Klhl32, Klrb1a, Kmt5a, Krt18, Krtcap3, Ksr2, Ktn1, Ky, Kyat1, L1cam, L2hgdh, L3mbtl4, Lama1, Lama4, Lamb2, Lamc3,
Laptm4a, Large2, Larp6, Lat, Lca5, Lclat1, Lekr1, Leng8, Lgals12, Lgi1, Lgi2, Lgi3, Lgr6, Lhfpl1, Lhfpl3, Lhfpl7, Lhx8, Lhx9, Liat1, Lima1, Limk1, Lin37, Lin52, Lin9, Lingo3,
Lingo4, Liph, Lipt1, Lkaaear1, Lman1l, Lmbr1, Lmf2, Lmo1, Lmo7, Loxl4, Lpar3, Lpar4, Lpar6, Lratd1, Lrba, Lrguk, Lrif1, Lrp10, Lrp12, Lrr1, Lrrc10b, Lrrc14, Lrrc34, Lrrc36, Lrrc45,
Lrrc8b, Lsm12, Lsm7, Lsmem1, Lsr, Lta, Ltbp1, Ltbp2, Ltbp4, Ltc4s, Ly96, Lyar, Lypd3, Lypd6, Lypd6b, Lyset, Lyve1, Lzts3, Macf1, Maged1, Mageh1, Magi1, Mak16, Mall, Man2b2,
Mansc1, Map1a, Map3k20, Gck, Map7d3, Map9, Mapk15, Mapk8ip1, Mapk8ip2, Marchf10, Marchf3, Marchf4, Mark1, Matn3, Mboat2, Lpcat4, Mbtd1, Mcat, Mcc, Mccc2, Mcub, Mdfic, Meak7, Med16, Med17, Med4,
Med8, Med9, Med9os, Megf10, Megf9, Mei1, Meis3, Mesd, Hgf, Mfsd12, Mfsd2b, Mgat3, Mgme1, Mief1, Mif4gd, Mir155, Mir199b, Mir24-2, Mir3074-2, Mir3093, Mir375, Mir3971, Mir503, Mir5126, Mir671,
Mir686, Mir762, Mirlet7i, Miso1, Mixl1, Mlf1, Mlf2, Mlkl, Mlph, Mlx, Mmachc, Mme, Mms22l, Moap1, Mogat2, Mok, Moxd1, Mphosph10, Mphosph6, Mpv17l, Mpzl1, Mri1, Mrm2, Mrm3, Mroh5,
Mrpl12, Mrpl13, Mrpl14, Mrpl2, Mrpl21, Mrpl37, Mrpl38, Mrpl39, Mrpl43, Mrps12, Mrps14, Mrps18c, Mrps28, Mrrf, Ms4a6b, Ms4a7, Msl1, Msl3l2, Msrb1, Msrb3, Msto1, Mt3, Mtch2, Mtcl1, Mterf2,
Mtg2, Mtmr3, Mtmr7, Mtus1, Mtus2, Mvb12a, Mvk, Mycbpap, Myh10, Myl9, Nmi, Myo1d, Myrip, N28178, Nacc1, Nadsyn1, Nagk, Nalcn, Nanos3, Nap1l3, Nav2, Nbea, Ncam2, Ncaph2, Nccrp1,
Nckap5l, Ndor1, Ndrg2, Ndufa10, Ndufa12, Ndufaf1, Ndufaf5, Ndufb3, Ndufs3, Nebl, Necab2, Necab3, Nectin1, Nectin2, Nectin3, Nectin4, Neil2, Nek4, Nek5, Nek9, Nemp1, Nenf, Neo1, Nes, Neurog1,
Neurog2, Nf1, Nfasc, Nfkbib, Nherf2, Ninj2, Nipal2, Nipal4, Nkain4, Nkapl, Nkd2, Nkx3-1, Nkx6-1, Nkx6-2, Nln, Nlrc3, Nlrp10, Nlrp1b, Nmb, Nmnat2, Nmral1, Noa1, Nog, Nol3, Nova2,
Nphp3, Npl, Npnt, Npr1, Npr3, Nptx1, Nptx2, Npy, Nr3c2, Nr4a2, Nrg4, Nrip3, Nrtn, Nsdhl, Nsun2, Nt5e, Nthl1, Nudt1, Nudt14, Nudt21, Nufip1, Numbl, Nup188, Nup37, Nxf1,
Nxn, Nxph1, Nxph4, Oaf, Obi1, Ofd1, Ogfod2, Ogfod3, Ogg1, Olfml2a, Omg, Ooep, Oprd1, Orai2, Orc3, Osbp2, Osbpl1a, Osbpl3, Ost4, Otop1, Otud7a, Ovca2, Ovol1, Oxnad1, Oxr1,
P2rx1, P2rx5, P2ry1, P2ry10b, P2ry13, P2ry2, P4ha2, P4ha3, Pabpn1, Pacc1, Pacsin2, Paf1, Pamr1, Papln, Papss2, Paqr5, Paqr9, Pard3b, Parg, Parm1, Paxip1, Pcbp3, Pcbp4, Pcdhgc4, Pcgf1,
Pcgf2, Pcnx2, Pcx, Pdcd6, Pde11a, Pde4dip, Pde8b, Pdf, Pdk2, Pdk4, Pdp1, Pdp2, Pdx1, Pdxk, Pdxk-ps, Pdzd11, Peg3, Peli1, Pelo, Pepd, Perp, Pet100, Pex5, Pex7, Pfdn1,
Pgap3, Pgcka1, Pgm3, Pgm5, Phax, Pheta1, Phf19, Phf7, Phlda3, Phldb2, Phox2a, Phtf1os, Phyhd1, Pidd1, Pigq, Pisd, Pitx2, Pitx3, Pja2, Pkdrej, Pkhd1l1, Pkig, Pkp2, Pla1a, Pla2g2c,
Pla2r1, Plaat5, Plagl1, Plat, Plau, Plcb2, Plcb3, Plcd1, Pld3, Plek2, Plekhb1, Plekhd1, Plekhg1, Plekhg5, Plekhg6, Plekhm2, Plk4, Plpp5, Plpp7, Plrg1, Plxnb1, Pmm1, Pmpca, Pnck, Pnma1,
Pnpo, Poc1a, Podxl, Pole2, Polg2, Poln, Polr1has, Polr2i, Polr2k, Polrmt, Pomgnt2, Porcn, Postn, Ppa1, Ppargc1a, Ppcs, Ppfia2, Ppfia4, Ppic, Ppih, Ppm1f, Ppp1r12b, Ppp1r14a, Ppp1r16a, Ppp1r3f,
Ppp1r9a, Ppp6r2, Praf2, Pram1, Prdm5, Prdm9, Prelid2, Prelid3a, Prickle2, Prkaa2, Prkaca, Prkag3, Prkar2b, Prkch, Prkcz, Prkg2, Prkn, Prkrip1, Prmt2, Prnp, Procr, Prokr2, Prom2, Prorp, Pros1,
Proser2, Prox2, Prrg1, Prrt1, Prrt3, Prss50, Prss57, Psmb4, Psmb7, Psmc2, Psmc3ip, Psmg1, Psmg3, Ptafr, Ptf1a, Ptk7, Ptpn12, Ptpn18, Ptprk, Ptprn2, Ptprt, Ptrh1, Pus1, Pwp2, Pwwp3b,
Pxdn, Pxmp4, Pxylp1, Pycr1, Pygl, Pygo1, Pygo2, Qser1, Qsox2, Rab15, Rab1b, Rab33b, Rab39a, Rab3d, Rab40b, Rab44, Rab4b, Rab5b, Rab9b, Rac3, Racgap1, Rad51ap2, Rad54b, Radil, Rag1,
Rag2, Ramp2, Ramp3, Ranbp2, Rap1gap, Rap1gap2, Rapgef2, Rapgef4, Rarg, Rars2, Rasa1, Rasa2, Rasgef1c, Rasgrf2, Rasgrp4, Rassf6, Rbbp4, Rbm11, Rbm12b1, Rcbtb1, Rce1, Rcl1, Rcor3, Pan2, Rdh5,
Rem1, Reps2, Rflna, Rftn2, Rgs10, Rgs11, Rgs12, Rgs22, Rgs7, Rhbg, Rhou, Rhpn1, Ric3, Rilp, Rimkla, Rimklb, Rims1, Rims4, Rinl, Rint1, Riox1, Ripk1, Ripk4, Rnaseh2a, Rnf144b,
Rnf214, Rnf227, Rnf40, Rnf41, Rnps1, Robo3, Ropn1l, Ror2, Rp9, Rpap3, Rpl22l1, Rpl4, Rprm, Rps3a1, Rptoros, Rpusd1, Rpusd4, Rragd, Rsph14, Rsph4a, Rspo4, Rtl5, Rtn4r, Rttn, Runx1t1,
Rusc2, Ruvbl2, Ryr1, Sae1, Sall3, Sars2, Sash1, Sbk2, Sbspon, Scamp1, Scara3, Scg5, Sco2, Scrn1, Scrn3, Scrt2, Scube2, Sdcbp2, Sdhc, Sec16a, Sec22c, Sec24d, Sec61b, Sel1l3, Selenon,
Sema3g, Sema5b, Sema6c, Senp7, Serf1, Sergef, Serpina3i, Serpinb9, Serpine2, Sestd1, Sf3b6, Sfxn3, Sgcb, Sgpl1, Spp1, Sgpp2, Sgsm1, Sh3bgrl2, Sh3bp4, Sh3gl2, Sh3gl3, Sh3rf3, Shb, Shc2, Shd,
Shf, Shisa3, Shisa4, Shisa9, Shisal2b, Shroom4, Siglec1, Sike1, Sir2l1, Sirt2, Sirt6, Six3os1, Six5, Slc10a4, Slc10a7, Slc12a2, Slc12a9, Slc13a2, Slc15a1, Slc16a12, Slc1a1, Slc1a3, Slc1a4, Slc1a6, Slc22a15,
Slc25a16, Slc25a24, Slc25a32, Slc25a35, Slc25a39, Slc27a2, Slc27a6, Slc29a2, Slc2a8, Slc35a2, Slc35a4, Slc35e1, Slc36a2, Slc36a4, Slc39a11, Slc43a1, Slc44a3, Slc44a5, Slc45a3, Slc47a2, Slc4a11, Slc4a8, Slc60a2-ps1, Slc66a2, Slc67a1,
Slc67a2, Slc6a3, Slc6a7, Slc6a8, Slc7a1, Slc7a4, Slc7a5, Slc9a8, Slc9b2, Slco4c1, Slit3, Smim1, Smim10l2a, Smim7, Smim8, Smoc2, Smpdl3b, Sncb, Sned1, Snora61, Snord45c, Snord68, Snrnp200, Snrnp40, Snrpb2,
Snrpc, Snx21, Snx30, Snx5, Soat2, Sort1, Sowahd, Sox2, Sox3, Sp3os, Spa17, Spaar, Spag6, Spata18, Spata32, Spata6, Spats1, Spcs3, Spef1, Spef1l, Spg7, Spink2, Spon1, Sppl2b, Spry4,
Spryd3, Spryd7, Spsb4, Sptb, Sqor, Srbd1, Srcin1, Srek1ip1, Srgap1, Srp72, Srrd, Srxn1, Ssh3, Ssna1, St3gal2, St3gal3, St6galnac2, St8sia5, Stag3, Stard13, Stard6, Stau2, Stbd1, Stc1, Steap1,
Steap3, Stk32c, Stk33, Stoml2, Stox1, Stpg4, Stx12, Stx18, Stx4a, Sult1a1, Sult2b1, Sumf1, Sun3, Supt20, Surf1, Surf2, Surf4, Suz12, Sv2c, Svip, Sycp2, Syndig1l, Syne1, Syngr1, Syngr2,
Synj1, Synj2, Syp, Syt14, Syt2, Syt7, Syt9, Sytl2, Tac1, Tacc2, Taf4b, Taf7l2, Tafa3, Tafa4, Tanc2, Tbc1d16, Tbc1d5, Tbcb, Tbrg4, Tbx21, Tbxas1, Tc2n, Tcaim, Tcam1, Tcea3,
Me1, Tcf7l1, Tcp11, Tctn2, Tdrd1, Tdrd5, Tead3, Telo2, Ten1, Tent5b, Tesk2, Tex14, Tex22, Tex264, Tfcp2l1, Tfpt, Tgif1, Tgm1, Tgm2, Thap7, Thbs1, Thbs3, Thnsl1, Timm21, Timm23,
Timp3, Tlcd2, Tlk1, Tlk2, Tlx2, Tm6sf2, Tmc7, Tmcc3, Tmed6, Tmeff2, Tmem117, Tmem119, Tmem125, Tmem130, Tmem131, Tmem132b, Tmem145, Tmem151b, Tmem176b, Tmem178, Tmem19, Tmem203, Tmem205, Tmem208, Tmem218,
Tmem220, Tmem229a, Tmem235, Tmem240, Tmem242, Tmem35b, Tmem39b, Tmem44, Tmem51, Tmem51os1, Tmem54, Tmem63b, Tmem63c, Tmem65, Tmem67, Tmem80, Tmem82, Tmem98, Tmt1b, Tmtc2, Tmtc3, Tnfrsf25, Tnip2, Tns2, Tomm20l,
Tomm40, Tomm40l, Tomm6, Tomm7, Top1mt, Top2a, Tpd52l2, Tpm3, Tppp3, Tprkb, Tpt1, Tram1l1, Trappc12, Trappc2, Trappc9, Trf, Triap1, Trib3, Trim15, Trim2, Trim65, Triqk, Trmt5, Trmt61a, Trmu,
Troap, Trp53bp1, Trp53rkb, Trpc1, Trpm3, Trpv2, Trpv4, Tsc1, Tsen2, Tsfm, Tsn, Tspan15, Tspan17, Tspan31, Tspan7, Tspan9, Tsr3, Tssk6, Tst, Ttc12, Ttc13, Ttc34, Ttc36, Ttc39a, Ttll8,
Ttyh1, Tube1, Twnk, Tyw1, Tyw3, U2af1l4, Ubap1, Ube2d-ps, Ube2e2, Ube2g1, Ube3d, Ubxn10, Ubxn2a, Ubxn6, Ubxn8, Uck2, Ucp3, Ufm1, Uggt2, Ugt8a, Unc13d, Unc5d, Uncx, Upb1, Upf3a,
Upk3a, Urgcp, Urm1, Uros, Usp13, Usp2, Usp27x, Usp43, Usp8, Utp11, Utp23, Vangl1, Vars2, Vat1l, Vax1, Vdac1, Vegfc, Vil1, Vipr1, Vipr2, Virma, Vkorc1, Vkorc1l1, Vps16, Vps18,
Vps25, Vps53, Vsig8, Vstm2l, Vwa2, Vwa7, Wdfy3, Wdr11, Wdr17, Wdr31, Wdr35, Wdr37, Wdr46, Wdr53, Wdr54, Wdr55, Wdr62, Wdr90, Wfdc17, Wipf1, Wnt10a, Wnt7a, Wnt9b, Xkrx, Xpo5,
Xpo7, Yaf2, Yju2, Ypel1, Ypel4, Zbtb1, Zbtb16, Zbtb21, Zbtb44, Zbtb49, Zbtb8a, Zc2hc1c, Zc3h12c, Zc3h13, Zc3h3, Zc4h2, Zcchc9, Zdhhc1, Zdhhc12, Zdhhc15, Zdhhc2, Zfat, Zfhx2, Zfp112, Zfp13,
Zfp185, Zfp202, Pex1, Zfp3, Zfp354a, Zfp37, Zfp385b, Zfp41, Zfp449, Zfp455, Zfp46, Zfp512b, Zfp523, Zfp526, Zfp541, Zfp558, Zfp568, Zfp572, Zfp607a, Zfp612, Zfp641, Zfp647, Zfp652os, Zfp664, Zfp667,
Zfp688, Zfp689, Zfp707, Zfp773, Zfp777, Zfp783, Zfp786, Zfp9, Zfp92, Zfp93, Zfp941, Zfp948, Zkscan2, Zkscan4, Zmat2, Zmat3, Zmynd15, Zmynd19, Zp1, Zswim4, Zswim5, Zyg11a
